# mRNA transcription by RNA polymerase II

Organism: Candida albicans SC5314
Source: Gene Ontology annotations
Aspect: biological process
Evidence codes: IBA biological aspect of ancestor

The cellular synthesis of messenger RNA (mRNA) from a DNA template by RNA polymerase II, originating at an RNA polymerase II promoter.

Genes annotated directly (1):
- RPO21 (DNA-directed RNA polymerase II subunit RPB1): involved in, IBA

Identifier: GO:0042789
Synonyms: mRNA transcription from Pol II promoter; mRNA transcription from RNA polymerase II promoter
Parent terms: is a transcription by RNA polymerase II; is a mRNA transcription
